GO term: RNA stabilization
Species: Bos taurus
Database: Gene Ontology annotations
Description: Prevention of degradation of RNA molecules.
Identifier: GO:0043489
Parent terms: is a regulation of RNA stability; is a negative regulation of RNA catabolic process
Child terms with annotated genes: tRNA stabilization (3); mRNA stabilization (39); telomerase RNA stabilization (1)
Aspect: biological process
Evidence codes: IBA biological aspect of ancestor; IEA electronic annotation

Genes annotated directly (4):
- F1N7K4: involved in, IBA
- METTL3 (methyltransferase 3, N6-adenosine-methyltransferase complex catalytic subunit): involved in, IEA
- NAF1 (nuclear assembly factor 1 ribonucleoprotein): involved in, IEA
- PHAX (phosphorylated adaptor for RNA export): involved in, IEA

Further genes annotated to more specific terms (43):
- ADARB2 (adenosine deaminase RNA specific B2 (inactive))
- ANGEL2 (angel homolog 2)
- AXIN2 (axin 2)
- CRYZ (crystallin zeta)
- CSDE1 (cold shock domain containing E1)
- DHX36 (DEAH-box helicase 36)
- DHX9 (DExH-box helicase 9)
- DND1 (DND microRNA-mediated repression inhibitor 1)
- E2F1 (E2F transcription factor 1)
- ELAVL1 (ELAV like RNA binding protein 1)
- ELAVL4 (ELAV like RNA binding protein 4)
- FAM76B (family with sequence similarity 76 member B)
- HNRNPD (heterogeneous nuclear ribonucleoprotein D)
- IGF2BP1 (insulin like growth factor 2 mRNA binding protein 1)
- IGF2BP3 (insulin like growth factor 2 mRNA binding protein 3)
- IKBKE (inhibitor of nuclear factor kappa B kinase subunit epsilon)
- LARP1 (La ribonucleoprotein 1, translational regulator)
- MEIOC (meiosis specific with coiled-coil domain)
- METTL1 (methyltransferase 1, tRNA methylguanosine)
- METTL14 (methyltransferase 14, N6-adenosine-methyltransferase non-catalytic subunit)
- NICOL1 (NELL2 interacting cell ontogeny regulator 1)
- NOCT (nocturnin)
- NRDE2 (NRDE-2, necessary for RNA interference, domain containing)
- PABPC1 (poly(A) binding protein cytoplasmic 1)
- PRRC2A (proline rich coiled-coil 2A)
- QKI (QKI, KH domain containing RNA binding)
- RBM47 (RNA binding motif protein 47)
- RNH1 (ribonuclease/angiogenin inhibitor 1)
- SYNCRIP (synaptotagmin binding cytoplasmic RNA interacting protein)
- TARDBP (TAR DNA binding protein)
- TENT5B (terminal nucleotidyltransferase 5B)
- TENT5C (terminal nucleotidyltransferase 5C)
- TENT5D (terminal nucleotidyltransferase 5D)
- THRAP3 (thyroid hormone receptor associated protein 3)
- TIRAP (TIR domain containing adaptor protein)
- TRAF2 (TNF receptor associated factor 2)
- TRAF3IP2 (TRAF3 interacting protein 2)
- TRAF5 (TNF receptor associated factor 5)
- TRDMT1 (tRNA aspartic acid methyltransferase 1)
- VIP (vasoactive intestinal peptide)
- YBX1 (Y-box binding protein 1)
- ZC3H14 (zinc finger CCCH-type containing 14)
- ZFP36 (ZFP36 ring finger protein)
